AK097647
Homo sapiens, LncTarD

Negatively regulated targets (1):
- IFN-ª╦1: Enterovirus 71, transcriptional regulation, immune response(+) ; PMID 33951637
